# BRF2 (BRF2 general transcription factor IIIB subunit)

Organism: Homo sapiens
Source: ChEA3 tissue library, other lower GI
Content: genes co-expressed with the factor in samples of this tissue

Co-expressed genes (300):
MAGED4B, COX7A1, NDN, EVA1B, EMP3, PPP1R14A, MAP7D3, IFI27L2, GPX7, GYPC, F10, CCDC28B, PEMT, IGFBP2, RAB3IL1, RAB34, PLAC9, HOXA10, FXYD1, RBP1, RPS8, DTX1, PDLIM4, SLC2A8, RAMP1,
A1BG, RP11-231P20.6, WNT4, SRRM3, RPS15A, NRM, SNHG32, LINC02572, CCDC85B, PALM, IFITM1, RARRES2, ZNF703, PTN, HCFC1R1, PTH1R, PAGE4, CZIB, P3H3, ADISSP, CAVIN3, AC027612.6, CYP21A2, HAAO, MZT2B,
PRAF2, SIX5, STMN3, FZD2, EBF4, FBLN7, DCTN3, SELENOM, CDK4, TP53, FAH, ATP1B2, C12orf57, ISLR, YIF1A, FKBP7, AC016739.2, MPG, CMSS1, ADRA2C, SEC61B, IFITM2, NENF, DDAH2, GSTM5,
RPL10, SNAP47, RPLP2, CENPO, SAMD11, IFITM3, CMTM3, PLTP, NAT14, PLPP1, TOP1MT, UBXN1, SYNGR1, RRAS, AIP, UQCC2, MRPS6, RPS12, SERPINF1, FKBP11, CUEDC2, UQCRH, PDE4A, CCS, LY6E,
TMEM39B, SNRPD2, C1QTNF1, TCEANC2, OLFM2, BEX3, TMEM59L, TAFA5, NRXN2, RBMX2, NDUFAF2, FOXS1, CLEC11A, PDLIM2, RABAC1, RAB24, ZNF581, TMEM256-PLSCR3, POLR2F, COMMD6, CAMK1, RPL37, LAGE3, TGFB1I1, COXFA4L2,
APOD, PCDHGC3, RPL34, TCEA2, SIVA1, ARID5A, USP11, THG1L, COX6C, VAMP5, AP2A1, AC012314.1, AC012314.2, AC012314.3, AC012314.4, AC012314.5, AC012314.6, DRAP1, P3H4, CDC42EP2, RPS23, LIMD2, TRIP6, NPM3, RPL36A,
STX8, NT5DC2, CDIP1, NT5C3B, USE1, CCR10, HAND2, ERCC1, MYG1, ANKRD13B, FCGR2A, LRPAP1, PMEPA1, FABP5, PFDN5, NHP2, TMEM204, NUDT1, RNASEH2C, ECM1, SNRPB2, BAD, APOC1, COPS6, NUMBL,
UBL7, HIC1, MDK, GET3, FXYD5, RWDD1, COPZ2, TSPAN4, TLE4, LCMT1, DYRK4, NXN, NSMCE1, CNPY4, RPL29, UROD, ISOC2, DPP6, GP1BB, STOML2, FOXL2, OSBPL5, LDOC1, R3HCC1, CPZ,
LSM10, CUTA, TCEAL9, CPNE1, DNAJC4, TREH, LHPP, PRMT1, FLYWCH2, CTSF, PNMA6A, ALKBH2, PINLYP, AP2S1, ATP5PO, SMARCD3, NTMT1, RPL39L, APBB1, SEZ6L2, TADA3, KCTD17, TMSB4XP4, SGF29, MRPL32,
TBX2, NOB1, ING4, ZNF511, DBP, SSR2, PCBP4, FAM89B, RPS19, NR2F1, SYTL4, TCEAL4, RPL30, WDR83OS, RPS13, CARD9, NME1, ATOX1, POLR2G, KLHL22, NEFM, PAM16, RTN2, FIBP, SF3B6,
PARK7, EIF3G, SNX17, RNF25, C19orf48P, MRPL21, FGD1, SUMO2, RPS29, TIMM13, TXN, ASMTL, NSA2, RP11-196G11.1, ECSIT, EXOSC7, CHID1, BOK, B4GALT7, VKORC1, COMMD1, TRAPPC2L, DAXX, NDUFAF3, COX4I2,
TAF11, MRPL11, LSM2, ELOF1, EIF3K, PLEKHA4, CKLF, NME3, HOXD11, TOMM6, YBEY, PNKD, TMED1, DGCR6L, PKIG, PIN1, APOE, SEC11A, SRM, HDDC2, SNRPE, METRN, SNAPC2, PROCR, TCEAL3
